Disease: visceral heterotaxy 11
Species: Xenopus tropicalis
Database: Alliance of Genome Resources disease annotations
Description: A visceral heterotaxy that is characterized by a failure to generate normal left-right visceral asymmetry during embryogenesis, which can result in heterotaxy syndrome or situs inversus totalis and that has material basis in homozygous or compound heterozygous mutation in the CFAP45 gene on chromosome 1q23.
Identifier: DOID:0051025
Synonyms: autosomal visceral heterotaxy 11 with male infertility; HTX11; Visceral Heterotaxy 11, Autosomal
Parent terms: is a autosomal recessive disease; is a male infertility; is a Visceroatrial Heterotaxy, Autosomal Recessive
Evidence codes: IEA electronic annotation

Associated genes (1):
- cfap45 (cilia and flagella associated protein 45): implicated via orthology, IEA based on CFAP45 (Hsa)
